holocytochrome-c synthase activity (GO:0004408)
Mus musculus, miEAA, GO Annotations indirect mature

microRNAs (5):
- mmu-miR-290a-5p
- mmu-miR-292a-5p
- mmu-miR-3087-3p
- mmu-miR-3099-3p
- mmu-miR-3470b
